Organism: Candidozyma auris
Source: Gene Ontology annotations
Aspect: biological process
Evidence codes: IEA electronic annotation

Genes annotated directly: acts upstream of or within, IEA (6):
B9J08_000517, CCH1, B9J08_002901, B9J08_005526, B9J08_002997, CJI97_003476

Further genes annotated to more specific terms (105):
- B9J08_000002
- B9J08_000003
- B9J08_000020
- B9J08_000258
- B9J08_000262
- B9J08_000405
- B9J08_000418
- B9J08_000436
- B9J08_000473
- B9J08_000804
- B9J08_000831
- B9J08_000867
- B9J08_000969
- B9J08_000982
- B9J08_001005
- B9J08_001150
- B9J08_001162
- B9J08_001183
- B9J08_001185
- B9J08_001254
- B9J08_001360
- B9J08_001677
- B9J08_001701
- B9J08_001784
- B9J08_001856
- B9J08_001893
- B9J08_002080
- B9J08_002108
- B9J08_002110
- B9J08_002173
- B9J08_002199
- B9J08_002464
- B9J08_002491
- B9J08_002699
- B9J08_002715
- B9J08_002725
- B9J08_002789
- B9J08_002836
- B9J08_002855
- B9J08_002950
- B9J08_003002
- B9J08_003040
- B9J08_003341
- B9J08_003508
- B9J08_003518
- B9J08_003529
- B9J08_003537
- B9J08_003657
- B9J08_003776
- B9J08_004012
- B9J08_004494
- B9J08_004593
- B9J08_004933
- B9J08_005138
- B9J08_005221
- B9J08_005285
- B9J08_005395
- B9J08_005509
- B9J08_005512
- CJI97_000010
- CJI97_000025
- CJI97_000177
- CJI97_000259
- CJI97_000263
- CJI97_000405
- CJI97_000435
- CJI97_000494
- CJI97_000678
- CJI97_000805
- CJI97_000849
- CJI97_000855
- CJI97_000885
- CJI97_000988
- CJI97_001001
- CJI97_001026
- CJI97_001421
- CJI97_001423
- CJI97_001444
- CJI97_001608
- CJI97_001729
- CJI97_001889
- CJI97_002035
- CJI97_002271
- CJI97_002435
- CJI97_002493
- CJI97_002517
- CJI97_002768
- CJI97_002879
- CJI97_002891
- CJI97_002911
- CJI97_003416
- CJI97_003591
- CJI97_003732
- CJI97_003848
- CJI97_004011
- CJI97_004407
- CJI97_004686
- CJI97_004859
- CJI97_004958
- CJI97_005222
- CJI97_005293
- CJI97_005478
- CJI97_005594
- CJI97_005607
- PMR1 (Ca(2+)/Mn(2+)-transporting P-type ATPase PMR1)

GO term: monoatomic ion transport
The directed movement of a monoatomic ion into, out of or within a cell, or between cells, by means of some agent such as a transporter or pore. Monatomic ions (also called simple ions) are ions consisting of exactly one atom.
Identifier: GO:0006811
Parent terms: is a transport
Child terms with annotated genes: monoatomic cation transport (95); monoatomic anion transport (11); monoatomic ion transmembrane transport (50)
